Organism: Mus musculus
Source: Gene Ontology annotations
Aspect: molecular function
Evidence codes: IEA electronic annotation; ISS sequence or structural similarity

Genes annotated directly (1):
- Dhrs1 (dehydrogenase/reductase 1): enables, ISS; IEA

GO term: estradiol 17-alpha-dehydrogenase [NAD(P)+] activity
Catalysis of the reaction: estradiol-17-alpha + NAD(P)+ = estrone + NAD(P)H + H+.
Identifier: GO:0047881
Synonyms: estradiol 17a-dehydrogenase activity
Parent terms: is a steroid dehydrogenase activity, acting on the CH-OH group of donors, NAD or NADP as acceptor
